spinal cord (part 5 of 13)
Mus musculus, Alliance of Genome Resources curated wild-type expression

Identifier: EMAPA:17577
Parent terms: part of central nervous system
Child terms with annotated genes: spinal cord floor plate (170); spinal cord lateral wall (1564); spinal cord roof plate (63); tail spinal cord (23); spinal cord meninges (141); spinal cord lumen (5); spinal cord central canal (38); spinal cord ependymal layer (7); spinal cord gray matter (279); spinal cord vascular element (22); spinal cord white matter (102); spinal cord region (164); cauda equina (4); spinal cord column (14)
Aspect: anatomical structure
Further genes annotated only to more specific terms: 707

Genes expressed here, continued:
- Dnajb7: (TS28, knock-in reporter) PMID:24194600
- Snap47: (TS28, western) PMID:16621800
- Dcaf10: (TS28, knock-in reporter) PMID:24194600
- Tpcn1: (TS28, knock-in reporter) PMID:24194600
- Grsf1 (G-rich RNA sequence binding factor 1): (TS27, RNA in situ) PMID:16033648; (TS21, RNA in situ) PMID:16033648
- Nedd8: (TS23, RNA in situ) PMID:16602821; (TS28, RNA in situ) PMID:16602821
- Gpc1 (glypican 1): (TS21, immunohistochemistry) PMID:9438425
- Uqcrh: (TS23, RNA in situ) PMID:21267068; (TS22, RNA in situ) PMID:14681479
- Tab2: (TS22, RNA in situ) PMID:14681479
- Napb: (TS20, RNA in situ) PMID:8013662; (TS23, RNA in situ) PMID:8013662; 1 more
- Pdk1: (TS22, RNA in situ) PMID:14681479
- Spns2: (TS23, RNA in situ) PMID:21267068
- Celf3: (TS23, RNA in situ) PMID:21267068
- Slc5a7: (TS22, RT-PCR) PMID:15885806; (TS28, RT-PCR) PMID:15885806; 7 more
- Cdx2: (TS28, RT-PCR)
- Foxn4: (TS23, RNA in situ) PMID:16602821; (TS28, RNA in situ) PMID:16602821
- Plch2: (TS22, RNA in situ) PMID:14681479
- Robo1: (TS28, western) PMID:30893602; (TS20, immunohistochemistry) PMID:36002265; 4 more
- Htr1f: (TS23, RNA in situ) PMID:16602821; (TS28, knock-in reporter) PMID:24194600; 2 more
- Mageh1: (TS22, RNA in situ) PMID:14681479; (TS23, RNA in situ) PMID:21267068
- Rheb: (TS28, RNA in situ) PMID:16602821; (TS23, RNA in situ) PMID:16602821
- Slc1a3: (TS22, immunohistochemistry) PMID:17111379; (TS25, RNA in situ) PMID:8601800; 9 more
- Tspyl2: (TS24, immunohistochemistry) PMID:12619135; (TS23, immunohistochemistry) PMID:12619135; 5 more
- Arrb2: (TS28, knock-in reporter) PMID:24194600
- Nefl: (TS20, northern) PMID:8174226; (TS24, northern) PMID:8174226; 19 more
- Gpr12: (TS24, RNA in situ) PMID:12574419
- Ifrd1: (TS25, RNA in situ) PMID:9722946
- Ophn1: (TS24, RNA in situ) PMID:12932438; (TS28, RNA in situ) PMID:16602821; 1 more
- Acad8: (TS22, RNA in situ) PMID:14681479
- Pdyn (prodynorphin): (TS23, RNA in situ) PMID:16602821; (TS28, RNA in situ) PMID:16602821
- Dpp6: (TS23, RNA in situ) PMID:21267068
- Prkce (protein kinase C, epsilon): (TS23, RNA in situ) PMID:21267068; (TS21, immunohistochemistry) PMID:23639204
- Rfx3: (TS21, RNA in situ) PMID:15618518; (TS27, RNA in situ) PMID:15618518
- Eno1: (TS23, RNA in situ) PMID:16602821; (TS28, RNA in situ) PMID:16602821; 2 more
- Cxcl9: (TS23, RNA in situ) PMID:16602821; (TS28, RNA in situ) PMID:16602821
- Hnrnpl: (TS27, RNA in situ) PMID:16033648; (TS21, RNA in situ) PMID:16033648
- Glrx: (TS22, RNA in situ) PMID:14681479
- Ppp1cc: (TS23, RNA in situ) PMID:16602821; (TS28, RNA in situ) PMID:16602821
- Clca3a2: (TS28, RT-PCR) PMID:19210762
- Itgb1: (TS28, RNA in situ) PMID:16602821; (TS28, RT-PCR); 2 more
- Hlx: (TS20, RNase protection) PMID:1672660
- Hspb1: (TS28, RT-PCR); (TS28, knock-in reporter) PMID:24194600
- Bin1: (TS28, RNA in situ) PMID:16602821; (TS23, RNA in situ) PMID:16602821
- Agpat2: (TS22, RNA in situ) PMID:14681479
- Kif4: (TS22, RNA in situ) PMID:14681479
- Mpo: (TS28, knock-in reporter) PMID:24194600
- Apoc2: (TS28, RNA in situ) PMID:16602821; (TS23, RNA in situ) PMID:16602821
- Ppfia3: (TS23, RNA in situ) PMID:21267068
- Fbxo30: (TS28, knock-in reporter) PMID:24194600
- Msmo1: (TS28, RNA in situ) PMID:16602821; (TS22, RNA in situ) PMID:14681479; 1 more
- Chst4: (TS22, RNA in situ) PMID:14681479
- Cbln1: (TS28, northern) PMID:10964938; (TS20, RNA in situ) PMID:36395107; 3 more
- Dram2: (TS23, RNA in situ) PMID:21267068; (TS28, knock-in reporter) PMID:24194600
- Fat3: (TS28, western) PMID:17131403; (TS20, RNA in situ) PMID:16059920; 3 more
- Ostm1 (osteopetrosis associated transmembrane protein 1): (TS28, RNA in situ) PMID:12627228
- Srgap2: (TS20, RNA in situ) PMID:19137586; (TS23, RNA in situ) PMID:11672528; 3 more
- Macrod2: (TS20, RNA in situ) PMID:17586838; (TS22, RNA in situ) PMID:17586838; 1 more
- Epcip: (TS22, RNA in situ) PMID:14681479
- Rrad: (TS28, knock-in reporter) PMID:24194600
- Mir107: (TS20, RNA in situ) PMID:20558326
- Fabp7: (TS24, RNA in situ) PMID:8161459; (TS21, immunohistochemistry) PMID:8161459; 9 more
- Smarcc1: (TS27, RNA in situ) PMID:15618518; (TS21, RNA in situ) PMID:15618518
- Arc: (TS28, RNA in situ) PMID:16602821; (TS23, RNA in situ) PMID:16602821
- Fam120b: (TS28, knock-in reporter) PMID:24194600
- Esrrb: (TS22, RNA in situ) PMID:14681479
- Itm2c: (TS28, RNA in situ) PMID:16602821; (TS23, RNA in situ) PMID:16602821
- Gpc2: (TS23, RNA in situ) PMID:21267068
- Bcl7a (B cell CLL/lymphoma 7A): (TS23, RNA in situ) PMID:21267068
- Xkr6: (TS23, RNA in situ) PMID:21267068
- Ccnc: (TS23, RNA in situ) PMID:16602821; (TS28, RNA in situ) PMID:16602821
- Epha7: (TS28, RNA in situ) PMID:16602821; (TS23, RNA in situ) PMID:16602821; 1 more
- Ptbp1: (TS24, knock-in reporter) PMID:21423341; (TS20, knock-in reporter) PMID:21423341; 1 more
- Sema3d (sema domain, immunoglobulin domain (Ig), short basic domain, secreted, (semaphorin) 3D): (TS22, RNA in situ) PMID:18489001
- Rgs5: (TS28, knock-in reporter); (TS28, knock-in reporter) PMID:24194600; 1 more
- Acly: (TS23, RNA in situ) PMID:21267068; (TS22, RNA in situ) PMID:14681479
- Fmn2: (TS22, RNA in situ) PMID:15053972
- 9330159F19Rik (RIKEN cDNA 9330159F19 gene): (TS23, RNA in situ) PMID:21267068
- Laptm4a: (TS28, RT-PCR)
- Camsap2: (TS23, RNA in situ) PMID:21267068
- P3h4: (TS22, RNA in situ) PMID:14681479
- Cdh15: (TS23, RNA in situ) PMID:16602821; (TS28, RNA in situ) PMID:16602821
- Pex26 (peroxisomal biogenesis factor 26): (TS28, knock-in reporter) PMID:24194600
- D030040B21Rik: (TS23, RNA in situ) PMID:21267068
- Barhl1: (TS27, RNA in situ) PMID:15618518; (TS22, RNA in situ) PMID:16384683; 3 more
- Tyw1: (TS28, knock-in reporter) PMID:24194600
- Mir9-2hg (Mir9-2 host gene): (TS22, RNA in situ) PMID:14681479
- Cdkn1a: (TS27, RT-PCR) PMID:20019802; (TS22, RNA in situ) PMID:14681479; 4 more
- Crabp1 (cellular retinoic acid binding protein I): (TS22, RNA in situ) PMID:14681479; (TS22, RNA in situ) PMID:10449983; 3 more
- Camkk1: (TS23, RNA in situ) PMID:16602821; (TS28, RNA in situ) PMID:16602821
- Rora: (TS28, RT-PCR); (TS27, RNA in situ) PMID:15618518; 5 more
- Prune2: (TS22, RNA in situ) PMID:14681479
- Ckm: (TS22, RNA in situ) PMID:14681479
- Nudc: (TS22, RNA in situ) PMID:14681479
- Cdh5: (TS23, RNA in situ) PMID:16602821; (TS22, RNA in situ) PMID:14681479
- Ptger2: (TS28, RT-PCR)
- Acadvl: (TS22, RNA in situ) PMID:14681479
- Klf7: (TS28, knock-in reporter) PMID:24194600; (TS21, RNA in situ) PMID:15618518; 1 more
- Lrrc47: (TS23, RNA in situ) PMID:16602821; (TS28, RNA in situ) PMID:16602821
- Wnt6: (TS22, RNA in situ) PMID:14681479; (TS23, RNA in situ) PMID:21267068
- Fbxo21: (TS23, RNA in situ) PMID:21267068
- Kif21b: (TS23, RNA in situ) PMID:21267068
- Ache: (TS21, RT-PCR) PMID:7605908; (TS27, RT-PCR) PMID:9223334; 7 more
- Nr0b2 (nuclear receptor subfamily 0, group B, member 2): (TS27, RNA in situ) PMID:15618518
- Inpp5j: (TS22, RNA in situ) PMID:14681479
- Btg1: (TS23, RNA in situ) PMID:16602821; (TS28, RNA in situ) PMID:16602821
- Entpd3: (TS22, RNA in situ) PMID:14681479
- Polr1g: (TS28, knock-in reporter) PMID:24194600
- Mdp1: (TS28, knock-in reporter) PMID:24194600
- Scaf8: (TS21, RNA in situ) PMID:16033648
- Aph1b: (TS23, RNA in situ) PMID:21267068
- Arhgap44: (TS28, RNA in situ) PMID:16602821; (TS23, RNA in situ) PMID:16602821
- Foxa2: (TS28, RNA in situ) PMID:16602821; (TS23, RNA in situ) PMID:16602821; 5 more
- E2f4: (TS28, RNA in situ) PMID:16602821; (TS23, RNA in situ) PMID:16602821; 1 more
- Ift88: (TS28, knock-in reporter) PMID:24194600
- Lum: (TS28, knock-in reporter) PMID:24194600
- Trhr (thyrotropin releasing hormone receptor): (TS22, RNA in situ) PMID:14681479
- Tsc22d1: (TS21, RNA in situ) PMID:10473130; (TS22, RNA in situ) PMID:14681479
- Cnbp: (TS28, knock-in reporter) PMID:24194600; (TS21, RNA in situ) PMID:16033648; 1 more
- Sema3a: (TS21, RNA in situ) PMID:15869472; (TS22, RNA in situ) PMID:14681479; 8 more
- Kpna1: (TS28, RT-PCR)
- Dlx1: (TS27, RNA in situ) PMID:15618518; (TS22, RNA in situ) PMID:14681479
- Slc1a4: (TS23, RNA in situ) PMID:21267068
- Hbp1: (TS23, RNA in situ) PMID:21267068
- Rspo3: (TS23, RNA in situ) PMID:17035101; (TS23, RNA in situ) PMID:21267068; 1 more
- Trak1 (trafficking protein, kinesin binding 1): (TS28, immunohistochemistry) PMID:23395375; (TS28, western) PMID:23395375
- Trim67: (TS28, western) PMID:29911180
- Ehhadh (enoyl-Coenzyme A, hydratase/3-hydroxyacyl Coenzyme A dehydrogenase): (TS28, RNA in situ) PMID:16602821; (TS23, RNA in situ) PMID:16602821; 1 more
- E2f3: (TS22, RNA in situ) PMID:14681479; (TS23, RNA in situ) PMID:9376316
- Kit: (TS25, RNA in situ) PMID:1714375; (TS25, RNA in situ) PMID:1699718; 6 more
- B3galnt1: (TS22, RNA in situ) PMID:14681479; (TS28, RT-PCR)
- Frmd5: (TS23, RNA in situ) PMID:21267068
- Dhrs3: (TS23, RNA in situ) PMID:16602821; (TS28, RNA in situ) PMID:16602821; 1 more
- Mycl: (TS20, RNA in situ) PMID:8657155; (TS27, RNA in situ) PMID:15618518; 1 more
- Tmem35a: (TS23, RNA in situ) PMID:21267068
- Rbmy: (TS27, RNA in situ) PMID:16033648; (TS21, RNA in situ) PMID:16033648
- Gns: (TS22, RNA in situ) PMID:20503373; (TS22, RNA in situ) PMID:14681479
- Srpk1: (TS22, RNA in situ) PMID:14681479
- Evx2: (TS27, RNA in situ) PMID:15618518; (TS20, RNA in situ) PMID:7579515; 3 more
- Ndufa2: (TS22, RNA in situ) PMID:14681479
- Lrrc7: (TS23, RNA in situ) PMID:21267068
- Htr1b (5-hydroxytryptamine (serotonin) receptor 1B): (TS28, RT-PCR); (TS23, RNA in situ) PMID:16602821; 2 more
- Rbp4: (TS28, RNA in situ) PMID:16602821; (TS28, knock-in reporter) PMID:24194600; 1 more
- Nomo1: (TS28, RNA in situ) PMID:16602821; (TS23, RNA in situ) PMID:16602821
- Flywch2: (TS28, knock-in reporter) PMID:24194600
- Mir218-2 (microRNA 218-2): (TS20, RNA in situ) PMID:30578296; (TS21, RNA in situ) PMID:30578296
- Mapk3 (mitogen-activated protein kinase 3): (TS28, RT-PCR); (TS22, RNA in situ) PMID:14681479
- Alyref: (TS21, RNA in situ) PMID:16033648
- Fgf14: (TS22, RNA in situ) PMID:14681479; (TS22, RNA in situ) PMID:10640713; 5 more
- Cd247: (TS28, RNA in situ) PMID:16602821; (TS28, RT-PCR); 1 more
- Cdc34: (TS28, knock-in reporter) PMID:24194600
- Cfi: (TS28, RT-PCR)
- Drd4: (TS23, RNA in situ) PMID:16602821; (TS28, RNA in situ) PMID:16602821; 1 more
- Sqle: (TS28, RT-PCR)
- Slc30a10: (TS23, RNA in situ) PMID:16602821; (TS28, RNA in situ) PMID:16602821
- Bclaf1: (TS28, RNA in situ) PMID:16602821; (TS23, RNA in situ) PMID:16602821
- Rln1 (relaxin 1): (TS28, knock-in reporter) PMID:24194600
- Nr1h2: (TS21, RNA in situ) PMID:15618518
- Fgfr1: (TS28, northern) PMID:8382556; (TS28, RT-PCR); 6 more
- Pcdh19: (TS20, RNA in situ) PMID:16682261; (TS23, RNA in situ) PMID:16682261; 1 more
- Galnt14: (TS23, RNA in situ) PMID:21267068; (TS22, RNA in situ) PMID:14681479
- Nae1 (NEDD8 activating enzyme E1 subunit 1): (TS28, RNA in situ) PMID:16602821
- Dock3: (TS23, RNA in situ) PMID:16602821; (TS28, RNA in situ) PMID:16602821
- Cyp4v3: (TS23, RNA in situ) PMID:16602821; (TS28, RNA in situ) PMID:16602821
- Ift22: (TS28, knock-in reporter) PMID:24194600
- Mafb: (TS27, RNA in situ) PMID:15618518; (TS21, RNA in situ) PMID:15618518; 1 more
- Whamm: (TS28, knock-in reporter) PMID:24194600
- Trib2: (TS28, RNA in situ) PMID:16602821; (TS22, RNA in situ) PMID:14681479; 3 more
- Zfp488: (TS22, RNA in situ) PMID:16908628
- Gtf3a: (TS23, RNA in situ) PMID:21267068; (TS21, RNA in situ) PMID:15618518
- Trac: (TS28, RT-PCR)
- Nrg1: (TS28, RT-PCR) PMID:11425901; (TS20, immunohistochemistry) PMID:9895325; 3 more
- Atg12: (TS23, RNA in situ) PMID:16602821; (TS28, RNA in situ) PMID:16602821
- 2700079J08Rik (RIKEN cDNA 2700079J08 gene): (TS20, RNA in situ) PMID:19243017
- Pank1: (TS22, RNA in situ) PMID:14681479
- Nfe2l2: (TS22, RNA in situ) PMID:14681479
- Ino80d: (TS28, knock-in reporter) PMID:24194600
- Rere: (TS23, RNA in situ) PMID:21267068; (TS21, RNA in situ) PMID:15618518; 1 more
- Id4: (TS21, RNA in situ) PMID:15618518; (TS20, RT-PCR) PMID:9418957; 5 more
- Igsf11: (TS28, knock-in reporter) PMID:24194600
- Nyap1: (TS23, RNA in situ) PMID:21267068
- Ms4a3 (membrane-spanning 4-domains, subfamily A, member 3): (TS20, immunohistochemistry) PMID:15704002; (TS23, immunohistochemistry) PMID:15704002; 1 more
- Fam217b: (TS28, knock-in reporter) PMID:24194600
- Myl6: (TS28, RT-PCR)
- Aldoa (aldolase A, fructose-bisphosphate): (TS22, RNA in situ) PMID:17626619; (TS22, RNA in situ) PMID:14681479; 1 more
- Grm3: (TS22, RNA in situ) PMID:14681479; (TS22, RNA in situ) PMID:17953485; 5 more
- Pou2f2: (TS20, immunohistochemistry) PMID:31787878
- Prdx4: (TS26, immunohistochemistry) PMID:25975898; (TS21, immunohistochemistry) PMID:25975898; 4 more
- Gpr22: (TS28, knock-in reporter) PMID:24194600
- Erh: (TS22, RNA in situ) PMID:14681479
- Strn3: (TS28, knock-in reporter) PMID:24194600
- Skor2: (TS21, RNA in situ) PMID:16200078; (TS20, immunohistochemistry) PMID:18522874; 1 more
- Mllt3: (TS28, knock-in reporter) PMID:24194600; (TS23, RNA in situ) PMID:21267068
- Fbxo38: (TS23, RNA in situ) PMID:16602821; (TS28, RNA in situ) PMID:16602821
- Sod2: (TS21, immunohistochemistry) PMID:21710439; (TS24, immunohistochemistry) PMID:21710439; 12 more
- Dnajc7: (TS28, knock-in reporter) PMID:24194600
- Meis2: (TS20, RNA in situ) PMID:18691704; (TS27, RNA in situ) PMID:15618518; 2 more
- Csnk1g1: (TS28, RNA in situ) PMID:16602821; (TS23, RNA in situ) PMID:16602821
- Bpifa2: (TS23, RNA in situ) PMID:16602821; (TS28, RNA in situ) PMID:16602821
- Pecam1: (TS28, RNA in situ) PMID:16602821; (TS23, RNA in situ) PMID:16602821
- Rbm38: (TS21, RNA in situ) PMID:16033648
- Dcn: (TS22, RNA in situ) PMID:14681479
- Pald1: (TS23, RNA in situ) PMID:21267068
- Igsf8: (TS23, RNA in situ) PMID:25826454
- Arpc1a: (TS23, RNA in situ) PMID:16602821; (TS28, RNA in situ) PMID:16602821
- Lmx1b: (TS27, RNA in situ) PMID:15618518; (TS21, knock-in reporter) PMID:15562281; 6 more
- Gpr50: (TS23, RT-PCR) PMID:22860215; (TS26, RT-PCR) PMID:22860215; 2 more
- Kcnb1: (TS28, knock-in reporter) PMID:24194600
- Galntl6: (TS22, RNA in situ) PMID:14681479
- Cerk: (TS22, RNA in situ) PMID:14681479
- AI606473 (expressed sequence AI606473): (TS22, RNA in situ) PMID:14681479
- Sema6c: (TS21, RNA in situ) PMID:12110693; (TS28, knock-in reporter); 1 more
- Eef2k: (TS23, RNA in situ) PMID:12213630
- Smim8: (TS28, knock-in reporter) PMID:24194600
- Cask: (TS22, RNA in situ) PMID:14681479
- Tmod2: (TS20, RNA in situ) PMID:19243017; (TS20, immunohistochemistry) PMID:12799133; 1 more
- Tubb6: (TS23, RNA in situ) PMID:21267068
- Lipg: (TS22, RNA in situ) PMID:14681479
- Nfatc4: (TS23, RNA in situ) PMID:21267068; (TS21, RNA in situ) PMID:15618518
- Ppp1r1a: (TS23, RNA in situ) PMID:21267068
- Dcun1d4: (TS23, RNA in situ) PMID:21267068
- Adamts5: (TS28, RT-PCR); (TS22, RNA in situ) PMID:14681479; 1 more
- Kpna4: (TS22, RNA in situ) PMID:14681479
- Pgam2 (phosphoglycerate mutase 2): (TS22, RNA in situ) PMID:14681479; (TS22, RNA in situ) PMID:17626619
- Ifit1: (TS22, RNA in situ) PMID:14681479
- Rer1: (TS28, knock-in reporter) PMID:24194600
- Taf3: (TS22, RNA in situ) PMID:14681479
- St8sia2: (TS21, RNA in situ) PMID:9499389; (TS23, RNA in situ) PMID:16602821; 1 more
- Smarcb1: (TS21, RNA in situ) PMID:15618518; (TS27, RNA in situ) PMID:15618518
- Tmeff1: (TS22, RNA in situ) PMID:14681479; (TS23, RNA in situ) PMID:11025219
- Sstr2: (TS28, RNA in situ) PMID:16602821; (TS28, RT-PCR)
- Tmem63b: (TS23, RNA in situ) PMID:21267068
- Sdc1: (TS22, immunohistochemistry) PMID:7867507
- Tmub2: (TS28, knock-in reporter) PMID:24194600
- Gpld1: (TS22, RNA in situ) PMID:14681479; (TS28, knock-in reporter) PMID:24194600
- Armcx1: (TS23, RNA in situ) PMID:21267068
- Zfyve21: (TS28, knock-in reporter) PMID:24194600
- Bbs5: (TS28, knock-in reporter) PMID:24194600
- Dock2: (TS28, RNA in situ) PMID:16602821; (TS23, RNA in situ) PMID:16602821
- Tnks2: (TS28, knock-in reporter) PMID:24194600
- Txnip: (TS28, knock-in reporter) PMID:24194600; (TS22, RNA in situ) PMID:14681479
- Gm6676: (TS23, RNA in situ) PMID:21267068
- Kmt2e: (TS22, RNA in situ) PMID:14681479
- Kcnh7: (TS28, RNase protection) PMID:14643686; (TS21, RNA in situ) PMID:14643686
- Suclg2: (TS22, RNA in situ) PMID:17626619; (TS22, RNA in situ) PMID:14681479
- Stom: (TS25, RNA in situ) PMID:10383825
- Kif1b: (TS28, knock-in reporter) PMID:24194600; (TS28, RNA in situ) PMID:16602821; 1 more
- Lamp2: (TS28, RNA in situ) PMID:16602821; (TS23, RNA in situ) PMID:16602821
- Gpr3: (TS28, RT-PCR); (TS28, knock-in reporter)
- Piwil2: (TS21, RNA in situ) PMID:16033648; (TS27, RNA in situ) PMID:16033648
- Cln3: (TS23, RNA in situ) PMID:16602821; (TS28, RNA in situ) PMID:16602821
- Cd99l2: (TS20, RNA in situ) PMID:12706889
- Cox6b1: (TS22, RNA in situ) PMID:14681479
- Bcl9: (TS23, RNA in situ) PMID:21267068
- Rab3c: (TS28, knock-in reporter) PMID:24194600; (TS23, RNA in situ) PMID:21267068
- Cry2: (TS22, RNA in situ) PMID:14681479
- Hmgcs1 (3-hydroxy-3-methylglutaryl-Coenzyme A synthase 1): (TS22, RNA in situ) PMID:14681479
- Adgre5: (TS28, knock-in reporter); (TS28, RT-PCR)
- Nampt: (TS28, knock-in reporter) PMID:24194600
- Slc9a6: (TS28, RT-PCR); (TS23, RNA in situ) PMID:21267068
- Cysltr1: (TS23, RNA in situ) PMID:16602821; (TS28, RNA in situ) PMID:16602821
- Npr1: (TS20, RT-PCR) PMID:17954614
- Scg5: (TS20, RNA in situ) PMID:7824189; (TS23, RNA in situ) PMID:21267068; 1 more
- Mccc2: (TS27, RT-PCR) PMID:20019802; (TS24, RT-PCR) PMID:20019802; 1 more
- Ldha: (TS22, RNA in situ) PMID:14681479
- Syne2: (TS22, RNA in situ) PMID:14681479
- Galnt5: (TS23, RNA in situ) PMID:16602821; (TS28, RNA in situ) PMID:16602821
- Mecom: (TS21, RNA in situ) PMID:15618518; (TS22, RNA in situ) PMID:14681479
- Nop10: (TS28, knock-in reporter) PMID:24194600
- Gcdh: (TS28, RT-PCR)
- Vps4a: (TS28, knock-in reporter) PMID:24194600
- Ccr1l1: (TS28, RT-PCR)
- Zer1: (TS23, RNA in situ) PMID:16602821; (TS28, RNA in situ) PMID:16602821
- Nmb: (TS28, knock-in reporter) PMID:24194600
- Bag1: (TS28, RT-PCR)
- Ghsr: (TS28, knock-in reporter) PMID:24194600; (TS23, RNA in situ) PMID:21267068
- Coro7: (TS23, RNA in situ) PMID:21267068
- Syn1: (TS23, RNA in situ) PMID:21267068
- Aldh1l1: (TS20, immunohistochemistry) PMID:17111379; (TS22, immunohistochemistry) PMID:17111379; 1 more
- Atg13: (TS28, knock-in reporter) PMID:24194600
- Cryab: (TS23, RNA in situ) PMID:16602821; (TS28, RNA in situ) PMID:16602821
- Trappc2: (TS28, knock-in reporter) PMID:24194600
- Smarca4: (TS23, RNA in situ) PMID:21267068; (TS24, RNA in situ) PMID:11604513; 5 more
- Fgf18: (TS27, RT-PCR) PMID:29323161; (TS22, RNA in situ) PMID:16123981; 7 more
- Alcam (activated leukocyte cell adhesion molecule): (TS27, RNA in situ) PMID:25826454; (TS24, RNA in situ) PMID:25826454; 4 more
- Cacng7: (TS23, RNA in situ) PMID:16602821; (TS28, RNA in situ) PMID:16602821
- Crh: (TS23, RNA in situ) PMID:16602821; (TS28, RNA in situ) PMID:16602821
- Onecut2: (TS22, immunohistochemistry) PMID:39479525
- L3mbtl1: (TS21, RNA in situ) PMID:15618518; (TS22, RNA in situ) PMID:14681479
- Fjx1: (TS22, RNA in situ) PMID:16059920; (TS22, RNA in situ) PMID:16145673; 3 more
- Hmgcs2: (TS22, RNA in situ) PMID:14681479
- Zfp358: (TS21, RNA in situ) PMID:15618518; (TS22, RNA in situ) PMID:14681479
- Epas1: (TS28, knock-in reporter) PMID:24194600
- Golga7: (TS28, knock-in reporter) PMID:24194600
- Fastkd5: (TS28, knock-in reporter) PMID:24194600; (TS23, RNA in situ) PMID:21267068
- Efna4: (TS23, RNA in situ) PMID:16602821; (TS28, RNA in situ) PMID:16602821
- Ermp1: (TS28, knock-in reporter) PMID:24194600
- Negr1: (TS22, RNA in situ) PMID:14681479; (TS20, RNA in situ) PMID:39349721; 5 more
- Sox1: (TS26, immunohistochemistry) PMID:39479525; (TS28, RT-PCR); 4 more
- Tmpo: (TS22, RNA in situ) PMID:14681479; (TS28, RT-PCR)
- Foxp2: (TS23, RNA in situ) PMID:16602821; (TS22, immunohistochemistry) PMID:23816521; 3 more
- Pptc7: (TS28, knock-in reporter) PMID:24194600
- Chtf18: (TS28, knock-in reporter) PMID:24194600
- Tmem176b: (TS22, RNA in situ) PMID:14681479
- Crat (carnitine acetyltransferase): (TS22, RNA in situ) PMID:14681479
- Otud4: (TS28, knock-in reporter) PMID:24194600
- Sirt2: (TS28, western) PMID:21791548
- Vps26b (VPS26 retromer complex component B): (TS21, RNA in situ) PMID:15618518; (TS27, RNA in situ) PMID:15618518
- Oprm1: (TS25, RNA in situ) PMID:9502813; (TS21, RNA in situ) PMID:9502813; 2 more
- Zfp2: (TS28, northern) PMID:3409867; (TS20, RNA in situ) PMID:3409867; 2 more
- Rpe: (TS22, RNA in situ) PMID:14681479
- Brap: (TS21, RNA in situ) PMID:15618518; (TS28, RNA in situ) PMID:16602821; 1 more
- Fnbp1l: (TS23, RNA in situ) PMID:21267068
- Atp8a1: (TS22, RNA in situ) PMID:14681479; (TS28, RT-PCR); 2 more
- Scn8a: (TS28, RT-PCR) PMID:9295353; (TS23, RNA in situ) PMID:21267068
- Serpinb5: (TS28, RT-PCR)
- Igf2bp1 (insulin-like growth factor 2 mRNA binding protein 1): (TS21, RNA in situ) PMID:16033648
- Hoxb6: (TS21, RNA in situ) PMID:15618518; (TS21, RNA in situ) PMID:2899893; 8 more
- Gsdme: (TS28, RT-PCR)
- Adat1: (TS22, RNA in situ) PMID:14681479
- Tmem161b: (TS28, knock-in reporter) PMID:24194600
- Hoxd3: (TS27, RNA in situ) PMID:15618518; (TS22, RNA in situ) PMID:8710855; 5 more
- C1qb (complement component 1, q subcomponent, beta polypeptide): (TS28, knock-in reporter) PMID:24194600
- Dut: (TS23, RNA in situ) PMID:16602821; (TS28, RNA in situ) PMID:16602821
- Eif3a (eukaryotic translation initiation factor 3, subunit A): (TS28, RNA in situ) PMID:16602821; (TS23, RNA in situ) PMID:16602821
- Dhx57: (TS28, RNA in situ) PMID:16602821; (TS23, RNA in situ) PMID:16602821
- Pcdh18: (TS28, knock-in reporter) PMID:24194600
- Lingo1: (TS28, RNA in situ) PMID:16602821; (TS23, RNA in situ) PMID:25826454; 2 more
- Sstr4: (TS28, RNA in situ) PMID:16602821; (TS28, RT-PCR); 1 more
- Ahi1: (TS20, immunohistochemistry) PMID:18785627; (TS23, RNA in situ) PMID:21267068; 3 more
- Cdkn1b: (TS28, RNA in situ) PMID:16602821; (TS23, RNA in situ) PMID:16602821
- Tes: (TS23, RNA in situ) PMID:21267068
- Tug1: (TS27, RNA in situ) PMID:15797018
- Olig2: (TS27, immunohistochemistry) PMID:37371026; (TS27, immunohistochemistry) PMID:19741146; 52 more
- Lrrk2: (TS22, RNA in situ) PMID:20403420; (TS28, RT-PCR) PMID:20403420
- H13: (TS22, RNA in situ) PMID:12972007; (TS23, RNA in situ) PMID:24063864; 1 more
- Polr1e: (TS22, RNA in situ) PMID:14681479
- Eed: (TS23, RNA in situ) PMID:16602821; (TS28, RNA in situ) PMID:16602821
- Pds5b: (TS22, RNA in situ) PMID:14681479
- Limk2: (TS22, immunohistochemistry) PMID:16399995
- BC006965 (cDNA sequence BC006965): (TS28, RNA in situ) PMID:16602821; (TS23, RNA in situ) PMID:16602821
- Nenf: (TS26, RNA in situ) PMID:15605373
- Itgb5: (TS22, RNA in situ) PMID:8821033; (TS28, RT-PCR)
- Trpc4: (TS28, western) PMID:17345099
- Kmt5c: (TS22, RNA in situ) PMID:14681479
- Vopp1: (TS28, knock-in reporter) PMID:24194600; (TS23, RNA in situ) PMID:21267068
- Dcps (decapping enzyme, scavenger): (TS28, knock-in reporter) PMID:24194600
- Taf1 (TATA-box binding protein associated factor 1): (TS27, RNA in situ) PMID:15618518; (TS21, RNA in situ) PMID:15618518
- Dmrtb1: (TS28, RNA in situ) PMID:41630050; (TS20, RNA in situ) PMID:41630050; 1 more
- Cybrd1: (TS28, RNA in situ) PMID:16602821; (TS23, RNA in situ) PMID:16602821
- Mir129-1: (TS23, RNA in situ) PMID:21267068
- Fh1: (TS22, RNA in situ) PMID:17626619; (TS22, RNA in situ) PMID:14681479
- Hgf: (TS28, RNA in situ) PMID:16602821; (TS23, RNA in situ) PMID:16602821; 2 more
- Slc2a10: (TS23, RNA in situ) PMID:21267068
- Tubb4a: (TS28, knock-in reporter) PMID:24194600; (TS28, RT-PCR); 2 more
- Gata1 (GATA binding protein 1): (TS22, RNA in situ) PMID:14681479
- Cxadr: (TS23, RNA in situ) PMID:25826454; (TS22, RNA in situ) PMID:12466854
- Rara: (TS28, RT-PCR); (TS21, RNA in situ) PMID:15618518; 14 more
- Pink1: (TS28, knock-in reporter) PMID:24194600; (TS22, RNA in situ) PMID:14681479
- Usf2 (upstream transcription factor 2): (TS21, RNA in situ) PMID:15618518
- Agpat1: (TS28, knock-in reporter) PMID:24194600
- Hmgn1: (TS22, RNA in situ) PMID:12466854; (TS22, RNA in situ) PMID:14681479
- Gabrr2: (TS28, RNA in situ) PMID:16602821; (TS23, RNA in situ) PMID:16602821
- Nova2: (TS23, RNA in situ) PMID:16602821; (TS22, RNA in situ) PMID:9789075; 4 more
- Camsap1: (TS22, RNA in situ) PMID:36283405
- Pten: (TS23, RNA in situ) PMID:10381580; (TS23, RNA in situ) PMID:16602821; 4 more
- Trappc14: (TS23, RNA in situ) PMID:21267068
- Fam171b: (TS23, RNA in situ) PMID:16602821; (TS28, RNA in situ) PMID:16602821
- Gng3: (TS23, RNA in situ) PMID:21267068
- Edf1: (TS28, RNA in situ) PMID:16602821; (TS23, RNA in situ) PMID:16602821
- Dusp15: (TS28, RT-PCR) PMID:27532821; (TS26, RNA in situ) PMID:27532821; 2 more
- Tspan32: (TS23, RNA in situ) PMID:21267068
- Spdef: (TS22, RNA in situ) PMID:14681479
- Dlg2 (discs large MAGUK scaffold protein 2): (TS28, RNA in situ) PMID:16602821; (TS23, RNA in situ) PMID:16602821
- Parp6: (TS23, RNA in situ) PMID:21267068
- Hnrnpf: (TS21, RNA in situ) PMID:16033648
- Rxfp3: (TS26, RNA in situ) PMID:15351514
- Smoc2: (TS28, knock-in reporter) PMID:24194600
- Gigyf1: (TS23, RNA in situ) PMID:21267068
- Hes1: (TS23, RNA in situ) PMID:12666205; (TS23, RNA in situ) PMID:16602821; 4 more
- Cox7c: (TS22, RNA in situ) PMID:14681479; (TS28, knock-in reporter) PMID:24194600
- Gpt2: (TS22, RNA in situ) PMID:14681479
- Cdkn2d: (TS28, RNA in situ) PMID:16602821; (TS23, RNA in situ) PMID:16602821
- Mllt6: (TS25, RNA in situ) PMID:21170927
- Hinfp: (TS21, RNA in situ) PMID:15618518
- Pxylp1: (TS23, RNA in situ) PMID:21267068
- Fuca2: (TS22, RNA in situ) PMID:14681479
- Nisch: (TS28, RNA in situ) PMID:16602821; (TS23, RNA in situ) PMID:16602821; 1 more
- Atp5f1a: (TS22, RNA in situ) PMID:14681479
- Fabp5 (fatty acid binding protein 5, epidermal): (TS28, RNA in situ) PMID:16602821; (TS23, RNA in situ) PMID:16602821
- Boll: (TS21, RNA in situ) PMID:16033648; (TS27, RNA in situ) PMID:16033648
- Megf9: (TS28, RT-PCR) PMID:16981854
- Zfp821: (TS21, RNA in situ) PMID:15618518
- Akap6: (TS23, RNA in situ) PMID:16602821; (TS28, RNA in situ) PMID:16602821
- Scn11a: (TS28, RNA in situ) PMID:10623609; (TS28, RT-PCR); 1 more
- Cox6c: (TS22, RNA in situ) PMID:14681479
- Six6: (TS27, RNA in situ) PMID:15618518; (TS21, RNA in situ) PMID:15618518
- Nlrp3: (TS28, RNA in situ) PMID:16602821; (TS23, RNA in situ) PMID:16602821
- Ryr2: (TS22, RT-PCR) PMID:26025922; (TS20, RT-PCR) PMID:26025922; 2 more
- Astn1: (TS23, RNA in situ) PMID:16602821; (TS28, RNA in situ) PMID:16602821
- Scara5: (TS20, RNA in situ) PMID:16245330; (TS21, RNA in situ) PMID:16245330
- Dicer1: (TS28, knock-in reporter) PMID:24194600
- Nat8f5: (TS28, knock-in reporter) PMID:24194600
- Smarca1: (TS23, RNA in situ) PMID:16602821; (TS28, RNA in situ) PMID:16602821
- Gabra6: (TS28, RNA in situ) PMID:16602821; (TS23, RNA in situ) PMID:16602821
- Ric8b: (TS28, knock-in reporter) PMID:24194600
- Rbm5: (TS21, RNA in situ) PMID:16033648; (TS27, RNA in situ) PMID:16033648
- Stra6: (TS23, RNA in situ) PMID:16602821; (TS28, RNA in situ) PMID:16602821
- Atg3: (TS28, knock-in reporter) PMID:24194600; (TS23, RNA in situ) PMID:16602821; 1 more
- Lrig3: (TS23, RNA in situ) PMID:16602821; (TS28, RNA in situ) PMID:16602821
- Pacsin1: (TS23, RNA in situ) PMID:21267068; (TS23, RNA in situ) PMID:16602821; 1 more
- Nkx1-2: (TS20, RNA in situ) PMID:30201686; (TS22, RNA in situ) PMID:10681422; 2 more
- Cdc40: (TS21, RNA in situ) PMID:16033648; (TS27, RNA in situ) PMID:16033648
- Acadl: (TS22, RNA in situ) PMID:14681479
- Syt5: (TS23, RNA in situ) PMID:21267068; (TS22, RNA in situ) PMID:14681479
- Slc6a4: (TS28, RNA in situ) PMID:16602821; (TS23, RNA in situ) PMID:16602821
- Csrp1: (TS22, RNA in situ) PMID:14681479
- Gdap1: (TS20, RNA in situ) PMID:19243017
- Nrg3: (TS28, RNA in situ) PMID:9275162; (TS24, RNA in situ) PMID:9275162
- Smc4: (TS22, RNA in situ) PMID:14681479
- Pou3f4: (TS23, RNA in situ) PMID:16602821; (TS24, immunohistochemistry) PMID:10587581; 3 more
- Fzd8: (TS28, RT-PCR)
- Dazl: (TS27, RNA in situ) PMID:16033648
- Ccdc188: (TS23, RNA in situ) PMID:21267068
- Stam2: (TS24, RNA in situ) PMID:22143071
- Nalf1 (NALCN channel auxiliary factor 1): (TS23, RNA in situ) PMID:21267068
- Gdf2: (TS22, RT-PCR) PMID:10894782
- Myo9a: (TS24, RNA in situ) PMID:10409426
- Rnf111: (TS21, RNA in situ) PMID:15618518
- Grm1: (TS28, RT-PCR); (TS23, RNA in situ) PMID:16602821; 3 more
- Aqp11: (TS28, knock-in reporter) PMID:24194600
- Slc38a7: (TS22, RNA in situ) PMID:14681479
- Ythdf1: (TS20, western) PMID:30843071
- Sirpa: (TS28, RNA in situ) PMID:16602821; (TS23, RNA in situ) PMID:16602821
- Clpx: (TS28, knock-in reporter) PMID:24194600
- Cntnap2: (TS23, RNA in situ) PMID:21267068
- Chrnb4: (TS28, RNA in situ) PMID:16602821; (TS22, RNA in situ) PMID:17953485; 2 more
- Ajap1: (TS28, knock-in reporter) PMID:24194600
- Gba1: (TS27, RNA in situ) PMID:11749048; (TS22, RNA in situ) PMID:14681479; 1 more
